Organism: Arabidopsis thaliana
Source: Gene Ontology annotations
Aspect: molecular function
Evidence codes: IDA direct assay

Genes annotated directly (1):
- CPK32 (calcium-dependent protein kinase 32): enables, IDA PMID:16299177

GO term: calcium,diacylglycerol-dependent serine/threonine kinase activity
Calcium-dependent catalysis of the reaction: ATP + a protein = ADP + a phosphoprotein. This reaction is activated in the presence of diacylglycerol and calcium.
Identifier: GO:0004698
Synonyms: calcium-dependent PKC activity; conventional protein kinase C activity
Parent terms: is a diacylglycerol-dependent serine/threonine kinase activity; is a calcium-dependent protein serine/threonine kinase activity
